# laminin receptor activity

Organism: Gallus gallus
Source: Gene Ontology annotations
Aspect: molecular function
Evidence codes: IBA biological aspect of ancestor; IEA electronic annotation

Combining with a laminin, a glycoprotein that constitutes the majority of proteins in the basement membrane, to initiate a change in cell activity.

Genes annotated directly (3):
- DAG1 (dystroglycan 1): enables, IBA
- LOC101750972 (dystroglycan-like): enables, IBA
- RPSA2 (ribosomal protein SA): enables, IEA

Identifier: GO:0005055
Parent terms: is a cell adhesion mediator activity
